Gene list: Renal tubular acidosis
Species: Homo sapiens
Database: Enrichr library Jensen DISEASES
Set type: genes associated with a disease
Resource: http://diseases.jensenlab.org/

Genes (13):
CA2, SLC4A4, SLC4A1, ALDOB, KCNK5, SLC4A7, ADCY10, PC, ATP6V1B1, CA1, DPY30, MT-CO3, SLC12A7
